Organism: Homo sapiens
Source: Enrichr library Rare Diseases AutoRIF Gene Lists
Set type: genes associated with a disease
Resource: https://amp.pharm.mssm.edu/geneshot/

Genes (134):
ACE, ADH1B, ADM, AFP, AGA, AHR, AKT1, ALDH2, ANG, APC, ARC, ATM, ATR, BAD, BCL2, BCL2L1, BCR, BID, BIRC5, BLM, C2, CAD, CCK, CCND1, CD19,
CD27, CD274, CD34, CD38, CD4, CD44, CD5, CD68, CDH13, CDKN1A, CDKN1B, CDKN2A, CEACAM5, CHIA, CISH, COIL, COPA, CTNNB1, CYP1A1, DAPK1, DBP, E2F1, EFS, EGF, EGFR,
EPCAM, ERBB2, ERCC1, ESD, FAS, FASLG, FGFR3, FHIT, FOXP3, GAL, GALE, GAN, GP5, GP6, GSTM1, GSTM3, GSTP1, GSTT1, HGF, HIF1A, HLA-A, HLA-DRB1, HP, HRAS, IGF1R,
IL10, IL6, INS, KIT, KL, KRAS, KY, LARS1, LIPA, MAK, MARCO, MARS1, MCC, MDM2, MDM4, MGMT, MIB1, MKI67, MOS, MSC, MTOR, MVD, MYC, NAT2, NCAM1,
NODAL, NUCLEOLIN, OAT, OSCAR, PCNA, PDF, PDPN, PIK3CA, PIP, POLE, POLI, PTEN, PTGS2, PTS, RAD51, RB1, REN, RET, RHO, SCD, SCT, SKP2, SLN, SPARC, SSX1,
STRADA, SYP, TG, TGFB1, TNF, TNN, TP53, VEGFA, VIP

Gene list: Oropharyngeal cancer adult
